# Granular cells, Brain

Organism: Homo sapiens
Source: singleCellBase
Tissue: Brain

Markers, PMID 32424074 (11):
- NEUROD1 (neuronal differentiation 1)
- SLC17A7 (solute carrier family 17 member 7)
- MOBP (myelin associated oligodendrocyte basic protein)
- GJA1 (gap junction protein alpha 1)
- GAD1 (glutamate decarboxylase 1)
- PCP4 (Purkinje cell protein 4)
- MBP (myelin basic protein)
- RELN (reelin)
- A2M (alpha-2-macroglobulin)
- TIAM1 (TIAM Rac1 associated GEF 1)
- GAD2 (glutamate decarboxylase 2)

Papers: Single-cell-resolution transcriptome map of Human, chimpanzee, bonobo, and macaque brains
